Organism: Homo sapiens
Source: miEAA, miRTarBase mature

microRNAs (5):
hsa-miR-26b-5p, hsa-miR-21-5p, hsa-let-7b-5p, hsa-miR-328-3p, hsa-miR-34a-5p

microRNA set: ADNP
